GO term: protein-arginine omega-N asymmetric methyltransferase activity
Species: Dictyostelium discoideum
Database: Gene Ontology annotations
Description: Catalysis of the addition of a second methyl group to methylated peptidyl-arginine. Methylation is on the same terminal nitrogen (omega nitrogen) residue that was previously methylated, resulting in asymmetrical peptidyl-N(omega),N(omega)-dimethylated arginine residues.
Identifier: GO:0035242
Synonyms: protein arginine omega-N asymmetric methylase activity; protein arginine omega-N asymmetric methyltransferase activity
Parent terms: is a protein-arginine N-methyltransferase activity
Aspect: molecular function
Evidence codes: IEA electronic annotation; ISS sequence or structural similarity

Genes annotated directly (3):
- DDB_G0276237 (hypothetical protein): enables, IEA
- prmt1 (protein arginine methyltransferase): enables, IEA; ISS
- prmt2 (protein arginine methyltransferase): enables, IEA
